# OVCAR8

Organism: Homo sapiens
Source: Harmonizome dataset DepMap CRISPR Gene Dependency
Set type: cell line
Association: gene-cell line associations by sensitivity of cell line to gene knockdown
Measurement: relative cell proliferation

Genes (88):
- SEC11A (SEC11 homolog A, signal peptidase complex subunit)
- HK1 (hexokinase 1)
- NEFH (neurofilament heavy chain)
- ATAD3A (ATPase family AAA domain containing 3A)
- DNAJC24 (DnaJ heat shock protein family (Hsp40) member C24)
- OR9K2 (olfactory receptor family 9 subfamily K member 2)
- ATAD3B (ATPase family AAA domain containing 3B)
- IL1R2 (interleukin 1 receptor type 2)
- KRTAP9-8 (keratin associated protein 9-8)
- OR51S1 (olfactory receptor family 51 subfamily S member 1)
- DNAJC2 (DnaJ heat shock protein family (Hsp40) member C2)
- DDI2 (DDI proteasomal shuttling factor 2)
- OR2M2 (olfactory receptor family 2 subfamily M member 2)
- TAC4 (tachykinin precursor 4)
- SUPT3H (SPT3 homolog, SAGA and STAGA complex component)
- MGLL (monoglyceride lipase)
- MAP3K7 (mitogen-activated protein kinase kinase kinase 7)
- RHOT2 (ras homolog family member T2)
- RAD50 (RAD50 double strand break repair protein)
- OR6C1 (olfactory receptor family 6 subfamily C member 1)
- GOLT1B (golgi transport 1B)
- OR10G2 (olfactory receptor family 10 subfamily G member 2)
- OR2AT4 (olfactory receptor family 2 subfamily AT member 4)
- OR5H6 (olfactory receptor family 5 subfamily H member 6)
- SCHIP1 (schwannomin interacting protein 1)
- HMCES (5-hydroxymethylcytosine binding, ES cell specific)
- OR7E24 (olfactory receptor family 7 subfamily E member 24)
- G6PD (glucose-6-phosphate dehydrogenase)
- OR2A25 (olfactory receptor family 2 subfamily A member 25)
- OR52E2 (olfactory receptor family 52 subfamily E member 2)
- ERCC6L (ERCC excision repair 6 like DNA helicase)
- OR6F1 (olfactory receptor family 6 subfamily F member 1)
- DNAJC19 (DnaJ heat shock protein family (Hsp40) member C19)
- AEN (apoptosis enhancing nuclease)
- KDSR (3-ketodihydrosphingosine reductase)
- MAP2K7 (mitogen-activated protein kinase kinase 7)
- MRRF (mitochondrial ribosome recycling factor)
- UROC1 (urocanate hydratase 1)
- FBXO42 (F-box protein 42)
- HSP90AA1 (heat shock protein 90 alpha family class A member 1)
- ZNF98 (zinc finger protein 98)
- OR7D4 (olfactory receptor family 7 subfamily D member 4)
- SEPTIN2 (septin 2)
- OR10P1 (olfactory receptor family 10 subfamily P member 1)
- CTRB1 (chymotrypsinogen B1)
- OR6V1 (olfactory receptor family 6 subfamily V member 1)
- SLC7A10 (solute carrier family 7 member 10)
- INTS13 (integrator complex subunit 13)
- E2F3 (E2F transcription factor 3)
- TMCC3 (transmembrane and coiled-coil domain family 3)
- IKBKG (inhibitor of nuclear factor kappa B kinase regulatory subunit gamma)
- ZNF622 (zinc finger protein 622)
- ABCC11 (ATP binding cassette subfamily C member 11)
- P2RY1 (purinergic receptor P2Y1)
- NGLY1 (N-glycanase 1)
- POLR3D (RNA polymerase III subunit D)
- OR2L13 (olfactory receptor family 2 subfamily L member 13)
- USP1 (ubiquitin specific peptidase 1)
- TAB2 (TGF-beta activated kinase 1 (MAP3K7) binding protein 2)
- ORC2 (origin recognition complex subunit 2)
- NSFL1C (NSFL1 cofactor)
- GIT2 (GIT ArfGAP 2)
- PITRM1 (pitrilysin metallopeptidase 1)
- UGT1A3 (UDP glucuronosyltransferase family 1 member A3)
- CPQ (carboxypeptidase Q)
- MED12L (mediator complex subunit 12L)
- CPAP (centrosome assembly and centriole elongation protein)
- RNH1 (ribonuclease/angiogenin inhibitor 1)
- ZNF141 (zinc finger protein 141)
- CDS2 (CDP-diacylglycerol synthase 2)
- PQBP1 (polyglutamine binding protein 1)
- ACSL3 (acyl-CoA synthetase long chain family member 3)
- MRPL42 (mitochondrial ribosomal protein L42)
- TMEM185B (transmembrane protein 185B)
- KLHL26 (kelch like family member 26)
- TCHP (trichoplein keratin filament binding)
- TRIM59 (tripartite motif containing 59)
- CSRP2 (cysteine and glycine rich protein 2)
- POLQ (DNA polymerase theta)
- OR6C75 (olfactory receptor family 6 subfamily C member 75)
- OR2M5 (olfactory receptor family 2 subfamily M member 5)
- NME6 (NME/NM23 nucleoside diphosphate kinase 6)
- RGPD4 (RANBP2 like and GRIP domain containing 4)
- MPHOSPH6 (M-phase phosphoprotein 6)
- LCE2D (late cornified envelope 2D)
- YAP1 (Yes1 associated transcriptional regulator)
- SRGAP1 (SLIT-ROBO Rho GTPase activating protein 1)
- SERP1 (stress associated endoplasmic reticulum protein 1)

Link: https://depmap.org/portal/cell_line/ACH-000696
